Organism: Homo sapiens
Source: Harmonizome dataset InterPro Predicted Protein Domain Annotations
Set type: protein domain
Association: protein-protein domain associations by sequence similarity to domain signatures
Measurement: association by computational motif search

Genes (12):
NPEPPS LVRN TRHDE LNPEP RNPEPL1 LTA4H ERAP1 AOPEP ENPEP ERAP2 ANPEP RNPEP

Gene list: Peptidase M1, alanine aminopeptidase/leukotriene A4 hydrolase
Link: https://www.ebi.ac.uk/interpro/entry/IPR001930
